ZNF526 (zinc finger protein 526)
Homo sapiens, ChEA3 tissue library, other lower GI

Content: genes co-expressed with the factor in samples of this tissue

Co-expressed genes (300):
RPS29, GABARAP, CREB3, RPL18, PSMD9, KDELR1, SGF29, POLD4, OTUB1, TMEM179B, THAP3, S100A16, CLTA, TMEM18, MRPL51, S100A13, NGRN, BANF1, RPS21, SIVA1, RPS17, COMMD6, CLPP, GET3, ZNF576,
TOMM7, RPS23, RPS15A, BAD, HTRA2, POLR2E, SNRPB, SSR2, NME2, TIMM13, ADRM1, C12orf57, DNAJC17, APOBEC3C, RPL30, RPS5, RABAC1, SF3B4, TRAPPC4, CCDC124, OAZ2, RPL37, MYG1, DRAP1, NEDD8,
FAM32A, COX8A, RPL41, RPL38, COMMD1, BACC1, UBL7, TRAPPC3, AC012314.1, AC012314.2, AC012314.3, AC012314.4, AC012314.5, AC012314.6, FAU, AP2S1, DDX19A, ELOB, WDR83OS, RPS13, RPL23A, STOML2, RBX1, RNASEK, DCPS,
TARBP2, DPM2, RNH1, MLST8, UBXN1, CTC-487M23.8, NABP2, COMMD5, CIAO2B, NDUFS7, ASB6, TIMM22, UQCR11, SNRPD2, NDUFB7, SCNM1, EIF3G, UQCRH, PAM16, NKIRAS2, LAMTOR1, NDUFB10, COXFA4, IDH3G, PFDN5,
POLR2F, FIS1, GPX4, RFXANK, VPS28, GPS1, SURF2, NHP2, TMEM219, PSMB7, NDUFB2, ATOX1, ARL2, DNAJC4, MRPL20, LSM3, NDUFA11, C14orf119, USE1, PA2G4, TXN2, RTL8A, RPS15, COPS9, ERCC1,
ATP5MJ, RNF7, BTF3, YJU2, EIF4E2, SNRPD1, RPS9, ZNHIT1, SNAPC2, NOSIP, EIF3K, VAMP5, APRT, PIN1, MRPL4, TMED1, TRAPPC1, BCKDK, TMEM9, MED19, RPL35A, TMEM11, MRPS21, NTMT1, SNHG32,
PMS2P4, MICOS10, SCAND1, NELFE, LSM7, POLR2L, TSSC4, SEC61B, IFITM2, RNF181, ABHD14B, RPS10, GSTP1, COX6C, IFT22, RPL36AL, SSU72, NDUFAF3, DCTN3, RP11-196G11.1, SURF6, RBM42, ANAPC11, RND2, SSR4,
TOMM6, POLR2G, MICOS13, YIF1A, NUBP2, HM13, PHPT1, SCO2, AKR1B1, NUDT16L1, FLYWCH2, TIMM44, MRPS24, HIGD2A, CFDP1, MESD, TBCA, MCRIP1, MRPL21, RPS28, COX4I1, TBCB, PNKD, SUPT4H1, TRAPPC2L,
KNOP1, RPL31, NUDC, RRAS, NDUFA6, PRAF2, PSMB6, SLC25A6, UQCC3, CSNK2B, YIPF2, SH3BGRL3, EEF1D, RBMX2, CCDC107, PSME1, UBA52, ZSWIM7, ATP6V1F, UXT, MRPS18B, CCS, SPAG7, ELOF1, RPS26,
MNT, NDUFB11, OST4, DPM3, DMAC2, NOP16, TMED9, UQCC2, PPIH, RAB13, TRMT112, TMEM35B, NDUFAF2, PDRG1, NBDY, KXD1, RPL36, G6PC3, KRTCAP2, NAA38, RP11-286N22.8, TMA16, IFITM1, MRPS11, SEC11A,
PES1, AGTRAP, MRPL44, ATP5PO, MRPL57, PPOX, MAP2K7, PSMB5, RPL19, NMT1, FSAF1, NTHL1, DDAH2, RRP9, DRG1, NDUFA12, HCFC1R1, TEX264, ZNRD2, BCKDHA, SWI5, ATP5MF, SELENOH, SNRPD3, JOSD2,
NDUFS3, RPL34, MEA1, PRDX4, CXXC5, RPL27A, ABHD14A, IFI35, MPG, RANGRF, ROMO1, ZNF428, PLTP, CHCHD1, TIMM8B, FRG1HP, CUTA, B9D2, POLR2I, ATP5MC2, NDUFA13, HSPB1, RPL29, CINP, ERGIC3
